Organism: Nakaseomyces glabratus CBS 138
Source: Gene Ontology annotations
Aspect: biological process
Evidence codes: ISO sequence orthology

Genes annotated directly (1):
- PEX11 (Pex11p): acts upstream of or within, ISO PMID:16978390

Further genes annotated to more specific terms (2):
CAGL0A03740g PEX5

GO term: fatty acid oxidation
The removal of one or more electrons from a fatty acid, with or without the concomitant removal of a proton or protons, by reaction with an electron-accepting substance, by addition of oxygen or by removal of hydrogen.
Identifier: GO:0019395
Parent terms: is a fatty acid metabolic process; is a lipid oxidation
Child terms with annotated genes: fatty acid beta-oxidation (2)
